# Renal tubular cell, Kidney

Organism: Homo sapiens
Source: CellMarker 2.0
Tissue: Kidney
Condition: normal

Marker genes (6):
- ALCAM (activated leukocyte cell adhesion molecule): experiment (PMID 32366845)
- calpastatin: experiment (PMID 32366845)
- CCL2 (C-C motif chemokine ligand 2): reported as MCP-1; experiment (PMID 32366845)
- peroxiredoxin-6: experiment (PMID 32366845)
- TFPI (tissue factor pathway inhibitor): experiment (PMID 32366845)
- VCAM-1: experiment (PMID 32366845)

Papers: Comprehensive aptamer-based screening identifies a spectrum of urinary biomarkers of lupus nephritis across ethnicities. Nature communications 2020 (PMID 32366845)
